TOP2 (Saccharomyces cerevisiae): relations recorded in curated interaction databases

TOP2 interacts with ATE1 (BioGRID) [PMID 16364307]; CCR4 (BioGRID) [PMID 29158339]; CCT2 (IntAct) [PMID 19536198]; CCT4 (IntAct) [PMID 16429126]; CCT8 (IntAct) [PMID 16429126]; CDC123 (IntAct) [PMID 16429126]; CPA2 (IntAct) [PMID 16429126]; DIS3 (IntAct/BioGRID) [PMID 16554755]; DSN1 (BioGRID) [PMID 21107429]; ENO2 (IntAct) [PMID 16429126]; GBP2 (IntAct) [PMID 16429126]; IMD3 (IntAct) [PMID 16429126]; LSM12 (IntAct) [PMID 16429126]; MCM5 (BioGRID) [PMID 19106085]; MKS1 (IntAct) [PMID 16429126]; NAB2 (BioGRID) [PMID 19840948]; NOP56 (IntAct/BioGRID) [PMID 11805837]; OLA1 (IntAct/BioGRID) [PMID 11805826, 16429126]; ORC1 (BioGRID) [PMID 20595233]; PAB1 (IntAct) [PMID 11805837]; PRO1 (IntAct) [PMID 16429126]; RFC5 (IntAct/BioGRID) [PMID 11805826, 16429126]; RPL35A (IntAct) [PMID 16429126]; RPL36A (IntAct) [PMID 16429126]; RPN2 (IntAct) [PMID 16429126].
TOP2 interacts with SKP1 (IntAct) [PMID 16429126]; SMC6 (BioGRID) [PMID 26299966]; SSA1 (IntAct) [PMID 16429126, 19536198]; SSA2 (IntAct) [PMID 19536198].